Organism: Homo sapiens
Source: ChEA3 tissue library, breast
Content: genes co-expressed with the factor in samples of this tissue

Co-expressed genes (300):
PTOV1, ROGDI, NPDC1, ZNF205, RAB40C, NME3, RABEP2, PIGQ, METTL26, FASTK, RHOT2, MCRIP2, LRRC45, HAGHL, FAAH, ARRDC1, RHBDF1, EPS8L1, RHPN1, CAMSAP3, TRMT2A, DPP7, CORO1B, CIAO3, WBP1,
TELO2, GPS1, TRIM3, CRIP2, ANAPC2, SPDEF, NOXA1, PNKP, SHARPIN, SLC75A1, SIRT6, RFNG, OXLD1, UBALD1, ENTPD6, SSBP4, RUSF1, DECR2, RPUSD1, PICK1, LRCH4, AP1G2, KIFC2, BRF1, SIGIRR,
STK11, PPP1R16A, E4F1, VPS9D1, ZNF768, C1orf159, INO80E, FBXW5, PAXX, TLE5, ANTKMT, WDR24, NR2F6, ZNF316, ZFTRAF1, HSF4, TMEM259, SAMD10, SLC25A29, CCS, PIDD1, PRR22, MACROD1, HOOK2, PGAP6,
ACAP3, TBC1D10B, TAF6L, SGSM3, DUS1L, CHTF18, CLASRP, RP11-5A19.5, PPP1R37, WASH3P, PCED1A, GPR137, PFKL, ZNF444, SLC33A2, P4HTM, SCAMP4, FAAP100, TP53I13, TJP3, RGL2, COPE, SPPL2B, THOC6, ENKD1,
MMP17, SF3A2, TRABD, PIAS4, MTA1, GLI4, RAB11FIP3, DNAJC4, PPIL2, AKAP8L, RUSC1, FBXL19, AMDHD2, GRK2, ATG4B, REPIN1, B4GALNT4, CTBP1, SPATA20, B3GAT3, ABHD11, FO538757.1, MYL5, CHKB-CPT1B, RING1,
ZNF467, CLCN7, COMTD1, IRF3, TAFAZZIN, ELMO3, EME2, CSNK1G2, BICDL2, METTL25B, FAM156B, DRC4, GFUS, SGSH, SLC29A2, ZNF524, SLC25A10, PHPT1, NBEAL2, ARL6IP4, NHERF2, ZNF692, LZTS2, WASH7P, BTBD2,
TARBP2, PRSS22, SLC2A4RG, DCXR, POLL, TCEA2, ARVCF, SAMD1, ADCK5, NUBP2, MICALL2, TSC22D4, IRX5, MIF, TAF1C, CYBC1, GPAA1, MLST8, CCDC78, DPH7, NDUFV1, PWWP2B, ARHGEF16, OGFR, DNASE1L2,
XAB2, UCKL1, AC093838.4, IFT140, KCTD13, GMPPA, TRAPPC14, HIP1R, RABL6, IRX3, TSC2, CACFD1, IDUA, SMPD4, SGSM2, DMPK, FZR1, ARFGAP1, TBL3, SLC25A1, SSH3, SLX1A, ZBTB45, CTXN1, LMF1,
ZFPL1, ANKRD13D, PAK4, HDAC10, CAPN15, LMTK3, HEXD, INPPL1, CSAD, TMEM175, DGKZ, SPNS1, ZC3H3, PLEKHH3, WDR90, ARF5, CNKSR1, CREB3L4, ABHD17A, LRSAM1, ASCC2, RHBDD3, HES4, ZNF787, CTDSP1,
SYNE4, HID1, AKT1, EML3, KDM4B, ENTPD2, RAB1B, MAPK8IP3, SCAND1, FBRS, SNAPC4, STUB1, SLC67A1, CPT1B, TAF6, TBC1D17, TNK2, REEP6, ZNF865, WASH2P, ZNF213, SLC4A2, NME4, CEP131, DYNC2I2,
UBXN6, SULT1A3, ARHGAP8, DDAH2, ATP13A1, GSDMD, ZBTB7B, ALDH16A1, WASHC1, ZBTB48, PRR36, ESPN, IL17RC, GNB2, PPP6R2, MBD6, H1-10, NOL3, RBBP8NL, GIGYF1, PPFIA3, GGA1, GET4, THOP1, DCAF15,
MCRIP1, D2HGDH, YJU2B, ABHD16B, SSNA1, RTEL1, DGCR6L, CC2D1A, RAB24, CPSF1, PILRB, ARFIP2, APBB3, FAM234A, CRACR2B, LZTR1, MIB2, MIIP, TRPM4, CCDC106, NUDT16L1, ZNF653, SARS2, FAM110A, SH3GL1P3

Transcription factor: HMG20B (high mobility group 20B)
